Organism: Homo sapiens
Source: TransmiR v3, ChIP-seq

Level 1: binding at a predicted promoter (8):
- hsa-mir-4794
- hsa-mir-466
- hsa-mir-8089
- hsa-mir-12136
- hsa-mir-3123
- hsa-mir-10a
- hsa-mir-615
- hsa-mir-548e

Level 2: binding at a promoter supported by high-throughput data (4):
hsa-mir-194-1, hsa-mir-215, hsa-mir-6719, hsa-mir-6866

Transcription factor: ZNF843 (zinc finger protein 843)
